Organism: Macaca mulatta
Source: Gene Ontology annotations
Aspect: cellular component
Evidence codes: IBA biological aspect of ancestor; IEA electronic annotation

Genes annotated directly (4):
- PLXNA1 (plexin A1): part of, IBA; IEA
- PLXNB1 (plexin B1): part of, IBA; IEA
- ERBB2: part of, IEA
- SEMA4D: part of, IEA

Genes annotated directly: part of, IBA (6):
PLXNA2, PLXNA3, PLXNA4, PLXNB2, PLXNC1, PLXND1

GO term: semaphorin receptor complex
A stable binary complex of a semaphorin and a plexin, together forming a functional semaphorin receptor.
Identifier: GO:0002116
Synonyms: plexin-neurophilin complex
Parent terms: is a signaling receptor complex
